Organism: Homo sapiens
Source: Harmonizome dataset TISSUES Experimental Tissue Protein Expression Evidence Scores
Set type: tissue
Association: protein-tissue associations by integrating evidence from experimental studies
Measurement: association by data aggregation

Genes (1527):
ENO1, FTL, TUBA1B, EEF1A1, EEF1A2, DCN, RFPL4A, DEFA1B, CTSB, COL1A2, COL6A2, EEF1G, EEF1D, RPL9, RPL6, RPL4, RPL3, RACK1, FTH1, TUBB, B2M, DES, ACTB, PKM, ANXA2,
PYGM, SPARC, TCF4, MYL1, ATP2A1, CHD9, FN1, GNAS, RPS3A, GAPDH, RPL13A, TTN, CCN2, TNNI1, ACTG1, RPL41, MYL11, PDE6B, BCAR1, RPS11, RPS10, VIM, COL1A1, ACTA1, CKM,
RPL10, FAM223B, HSPA8, RPS6, RPS2, RPSA, COL3A1, TNNC1, TNNC2, TPT1, MYH7, ITGAM, CFD, TAGLN, PDK4, MB, RPL12, ENO3, RPL18A, PPP1R27, GBX2, CASQ1, TNNT1, TIMP1, ACTN2,
TUBA1C, MYLK2, DCXR, CCNI2, TLE5, TCAP, GAMT, H1-4, YBX1, YBX3, HIGD2A, UBA52, HNRNPA1, TPI1, CTSG, LYZ, NACA, RPL7A, XIRP1, XIRP2, DEFA4, DEFA3, CNBP, MKNK2, PSMG1,
DNASE1L1, SNORD1C, COL6A1, RPL37A, COMP, SOD2, FOXRED2, SHISA4, LMOD2, ADSS1, RPS24, RPS20, RPS28, TMSB4X, PFKM, C10orf71, RPL8, RPL5, RPL7, IGHG1, KLHL41, ECH1, HSPA1A, ACTC1, FHL1,
FLNA, PSAP, OGDH, BIN1, G0S2, ATP5PD, ATP5F1B, ATP5F1D, FUS, HSPB1, MYL12A, NAP1L1, TIMP3, FITM1, MMP2, FSTL1, UBB, UBC, ANKRD2, NNMT, IFNE, ANXA1, FLNC, MYOZ2, MYOZ1,
FXYD1, RHOA, FEM1A, CTDNEP1, TOMM20, SGCA, RPL37, RPL31, COL2A1, NR4A1, IGLC1, MYL6, MYL2, MYL3, GYS1, ATP2A2, MPO, HSP90B1, HBB, S100A9, S100A8, S100A1, NEB, HMGN2, SERPINF1,
CD74, TPM2, RPL3L, RPL32, ATF4, SDF4, CA3, SIRT2, TOB1, COL8A1, RPLP0, CMYA5, HBA1, MT-ATP8, NRAP, MYBPC2, MYBPC1, MDH2, SYNPO2L, TNNT3, PDLIM3, CAPNS1, TNNI2, PGAM2, ANKRD23,
CLU, COQ8A, IDH2, MRPL41, NPM1, TXLNB, CSRP3, NFE2L1, RYR1, RAD23A, CRYAB, LDHA, CFL1, UQCRC1, NDRG2, NHP2, NUCLEOLIN, EEF2, IFITM2, COX7A1, RPS17, RPS16, RPS14, RPS18, EIF4A1,
LTBP1, COX6B1, TRIM63, CSDE1, COL6A3, CKB, HSP90AB1, RPL15, RPL11, RPL13, RPL18, HSPB6, TMEM38A, PCBP1, MYOT, L1TD1, PABPC1, TRIP10, COX8A, CST3, CYC1, THBS1, HSP90AA1, MYPN, FOXC1,
ASB2, RPS4X, RPS5, RPS3, RPS9, RPS8, RPL29, SRGN, GOT2, DUSP1, PEA15, MYH2, MYH1, MYH6, MYH4, RPL10A, BGN, ALDOA, TMOD4, ATRN, ITGA7, BCL2A1, ART3, NR1D1, CALM2,
CALM1, RPL36AL, PDK2, SEC61A1, ATP5F1C, SLC36A2, FCER1G, BTG2, BTG1, FHOD1, PSMB6, PSMB4, PSMB3, PSMB2, PPP3CB, OBSCN, MCL1, SORBS1, PCNA, PCNT, DNPH1, HAGH, CDC37, LAMB2, MPHOSPH6,
MGP, ADSL, RSRC2, XRCC5, XRCC6, KCNA5, OPTN, ACACB, BACC1, HES1, BCL6, SERPINB1, ELP5, KLHDC3, HLA-B, ZNRD2, GDI2, GDI1, COX5A, COX5B, TRMT112, MPC2, SLN, PHYH, SNRPD2,
ADIPOR1, SLC25A37, SLC25A39, TUBA1A, STOM, MNDA, CALR, CALU, PFN2, THRA, CKMT2, CALCOCO2, RGS2, CDK2AP1, DDA1, BLOC1S1, SLC38A2, SCN1B, IDI2, HNRNPA0, HOXA7, PRTN3, CTSD, CTSS, EMB,
UBA1, PHF23, GLUL, NT5C1A, NFKBIZ, PLAC8, SYNGR2, USP19, UBAC1, FXR1, CHCHD2, CHCHD3, ZNF511, TSPYL1, TSPYL2, NUDC, UBL4A, SYNPO2, TXN2, YWHAQ, YWHAG, YWHAE, PLD3, RPSA2, PPIG,
PPIB, PPIA, NAA50, RBM24, TSR3, SRSF11, UBALD2, SLC4A1, DCTN3, ITGB1, ITGB2, MAP3K20, APOBEC2, HNRNPR, C1QBP, HNRNPL, GADD45A, GADD45B, ZYG11B, REX1BD, MAP4, PLEKHF1, YY1AP1, SUPT4H1, MAPKAPK3,
MAPKAPK2, SGF29, XBP1, TRAPPC1, UBTF, RELA, HDGF, COPS6, COPS5, FDFT1, IGF2, PATL1, GPS1, EGR1, MLIP, FBXO40, CEMIP, WBP2, WBP1, MORF4, PCM1, MRPL14, RNF123, RNF122, RTRAF,
NSA2, BAP1, SHARPIN, ZCCHC17, PCBP4, IFRD1, CAPZA2, RGCC, PPP1R14B, ALKBH7, FOS, AKR1B1, SOD1, HCFC1R1, LYL1, SYNPO, ANP32B, NEDD8, LMOD3, RAB5B, COX6C, PNPO, LIMCH1, RABAC1, RPS26,
RPS27, RPS25, RPS23, RPS21, RPS29, PREB, TMBIM6, TMBIM1, COX6A2, SNX32, TRIM54, ATP6V1E1, KRTCAP2, PEBP4, SLC29A2, SLC29A1, DDI2, MRPS15, CD248, SSR2, SSR4, PGK1, RPP25L, OXA1L, PCMT1,
SLAIN2, HNRNPU, HNRNPK, HNRNPM, HNRNPC, HNRNPD, TADA3, CD59, SERINC3, PINK1, CIPC, DCAF6, DNMT1, FBP2, OAZ1, URI1, SCD, ACO2, ITM2A, KLHL40, WDR45, JSRP1, ITM2B, KLF6, KLF2,
MRPS18A, MRPS18B, LCN2, BPI, VPS52, RTBDN, EDF1, FIS1, NOP53, DGCR6, TBC1D17, PTGIR, LAPTM4A, CXCR4, GLRX5, S100A11, S100A12, CACNA2D1, TNXB, SNTA1, UBL5, UBL7, MT2A, PSMD8, PSMD4,
PSMD7, PSMD2, COPS7A, RABGGTB, HDAC2, POLD4, CST7, CEBPB, CEBPE, SYNM, PTTG1IP, UBE2L3, TUBA8, ZC3H13, ZC3H18, GRINA, FYCO1, ERICH1, TCEA3, PNP, IGFBP5, TXNIP, CLIC5, CLIC1, SBDS,
CLC, PAGR1, BRD2, DMD, AKIRIN2, SRRM2, PKD1, PRKACG, PRKACA, SH3BGR, MFGE8, H3-3B, H3-3A, ALPK3, RAP1B, MYF6, FNDC5, PALMD, ATP5F1A, CITED2, ENDOG, LMNA, MARCKS, TMEM109, CHMP2A,
H2AZ2, MACROH2A1, H2AZ1, GRK2, DUSP26, STYXL2, UBE2D3, APOD, FBXO32, ALAS1, ALAS2, MRPL40, MRPL46, DHPS, CCDC3, HP, ACADVL, CAV1, MRPS24, MRPS22, DEK, NIPSNAP2, ATP5PF, ATP5ME, ATP5PO,
ATP5F1E, CLPP, NHERF2, KRT10, CMTM1, COL11A1, NDUFA11, GNG5, SMARCE1, SMYD1, CLK1, CLK3, SPATA33, CYBA, ARHGAP45, B4GALT2, FCN1, HSPB2, PEDS1, TAF7, FOSB, HDLBP, KARS1, ELANE, ATP5IF1,
TMEM51, PRPF8, CALML6, TMSB10, BABAM1, TRIM28, PPDPF, HEMGN, BAG3, BAG6, UTP11, MYL12B, CANX, TWF2, MAPK12, USO1, CSF3R, PTGDS, AK1, TBCB, TBCA, ALOX5AP, BCKDK, SKP1, USP22,
ADIRF, DDX5, HLA-C, SLC7A2, HLA-E, IPO7, IPO5, NME2P1, JPH2, DLG2, AP1S2, ATP5MF, SF1, DDX39A, MT1A, BLVRB, MMP8, MMP9, IRF2BP2, JUN, JUP, LTAP1, GSK3A, FGF17, DAZAP2,
ERAL1, LCP1, TESK1, H3-4, ATP6V0B, ATP6V0C, COL5A1, ALDH2, NONO, EIF3C, EIF3D, EIF3G, BRI3, PTBP1, ARL6IP5, ANKRD1, ANKRD9, NDUFAF3, PRKAR1A, SAR1B, BIN2, TKT, LRRC39, LY6G5B, MFN2,
SVIL, UQCRH, UQCRB, FCAR, BTF3, ARRB2, PSMA7, GUCD1, UBR3, CCNI, GSTP1, SDHA, TOMM7, HMGB2, HMGB1, EIF3H, EIF3K, EIF3L, EIF3M, EIF3A, EIF3B, EIF3E, EIF3F, DNAJB6, DNAJB5,
NENF, PADI2, PADI4, PPP1R3C, PPP1R3B, PPP1R3A, COL12A1, RBM8A, CAST, ANXA3, ANXA5, ANXA6, PYGL, SLC19A2, NXF1, PGM1, RPL35A, ANGPTL2, RIOK3, BANF1, AHSP, PFN1, AZU1, NMRK2, CALD1,
RAB7A, HNRNPH1, HNRNPH3, HNRNPUL2, MYOZ3, UROD, HOXD11, LMCD1, POPDC3, LPL, KIF1C, ZFP36, SELENBP1, SLC25A23, PPDPFL, SNX15, GPD1, NRGN, EIF4EBP2, EEF1B2, HAX1, DBNDD2, CIRBP, DBI, FILIP1,
AMPD2, AMPD1, PRG2, PRDX6, PRDX3, PRDX2, PRDX1, ABRA, CD34, CD36, CD37, CSNK2B, CEBPD, FXYD5, IGFN1, MAF1, G6PC3, GPRC5B, RHOC, RHOB, RHOG, NPR3, HSPE1, EIF2S2, DHRS7,
NABP2, HRC, ECHS1, ENG, SET, MAP3K8, IGHA1, MAST2, RBFOX2, TLN1, RNASE1, RNASE3, RNASE2, CCDC80, ECPAS, SGCB, IDH3B, IDH3G, GADD45GIP1, VEGFA, FLOT1, EMC6, ARID5B, COTL1, TRIB1,
ZNF768, NDUFB9, NDUFB8, NDUFB7, NDUFB5, NDUFB4, ANKRD40, PHB1, ATRAID, KANSL1, RBM39, RBM38, TP53INP2, P4HB, GABARAP, CIZ1, TNFSF4, MYL9, CHRNB1, MAP2K2, ATP5MC3, ATP5MC2, TCEAL4, CAND2, SPN,
GRN, RETREG1, ATP1A2, ATP1A1, GPT2, DPYSL3, MLF2, CFLAR, RAC2, RAC1, VCP, TUBG1, DNAJA2, MRPL24, LGALS3, LGALS1, ZFAND5, CHD2, CAP1, CAP2, ZFP36L1, CORO6, IL6ST, PHPT1, CYSTM1,
CAMSAP2, LIMD2, CDK16, LOC646903, MRPS34, HJV, PRKAA2, SPEG, STOML2, GET3, PLEKHM2, ROGDI, SLC44A2, COQ9, C1S, HBM, HBD, SMDT1, RNF5, HIPK3, NAPA, LARP1, SLC35B2, IGFBP6, EIF1,
S100A4, S100A6, LUM, TIMMDC1, TMEM143, ENSA, KIF23, NAMPTP1, NDUFV2, SGTA, NRDC, AURKAIP1, PFDN5, PDE4DIP, HMGN1, FAM89B, PLP2, TRDN, MDM2, CD63, PKN1, ISCU, EHBP1L1, USP13, POLR3GL,
SPP1, RAB2A, RAB21, TNS1, TPM3, TPM1, FBXW5, ETFB, PER1, PNRC1, PNRC2, GMFG, EIF4G2, EIF4G1, CACNB1, TACC2, ADRM1, CACNG1, RPL38, RPL39, RPL36, RPL34, RPL35, RPL30, GPI,
NKG7, BHLHE40, RPL23A, BSG, TRA2B, DNTTIP1, TSC22D3, PPP1R8, CXCL8, UBE2M, NDUFA7, COXFA4, NDUFA3, NDUFA1, NDUFA8, EIF5, TNFAIP3, SCAF8, TMEM63B, RBM3, CAT, COA3, CA1, ALYREF, VAMP2,
VAMP5, MYOM3, MYOM2, MYOM1, FBXO7, CORO1A, YWHAZ, FLII, GYPC, CCT4, ASPH, ATN1, TNIP1, ATP1B1, SNX3, RPL27A, ORAI1, FABP3, PGAM1, MED16, HMGA1, EIF5A, BCL7B, APEX1, CLEC11A,
ASB12, NNT, HEXIM1, TNC, DRAP1, LILRB5, AP3D1, NOL3, CLPTM1, VEZF1, NUDT4, MEF2C, MEF2D, EPHX1, RPLP2, RPLP1, KTN1, NINJ1, HECTD1, HIF1A, ZNF106, ATP5MK, UCP3, NUP210L, HADHB,
HADHA, RPS19BP1, TUBB4B, ATPAF1, PSMC1, PSMC3, CDKN2D, CCL3, PHB2, LUC7L2, MATR3, FRMD8, THRAP3, GSTM2, GSTM4, MCM5, SQSTM1, CCDC69, PDZD8, WTAP, PACS2, RNF167, ZBTB47, WDTC1, PPP1R1A,
PPP1R10, ZNF816, CRISP3, RRAD, RNPS1, USF2, SLIRP, DDN, MTSS2, AKT2, SRP14, NCF1, DPEP1, MAP7D1, SMARCD3, SERPINE1, SERPINE2, PDLIM7, PDLIM1, SLC25A3, RTN4, RTN2, IER5, RAMAC, FILIP1L,
NOXO1, RAB12, RAB1B, NAXE, UGP2, ATG9A, CD164, SPMIP2, HOMER3, UQCRFS1, CAMP, TXNDC5, PRMT1, NANOS1, DDIT4L, MN1, MLXIP, JUNB, JUND, H2AC12, CELF2, CD14, DDB1, DYRK1B, IMPA2,
H1-10, H1-0, CHAMP1, INPPL1, RPS15A, QARS, CUTA, CUTC, IFITM1, COQ10A, SERP1, PTMAP7, QRICH1, CHRND, KEAP1, SLC6A8, FMNL1, NEXN, NR1H2, SEPTIN7, SEPTIN1, EPN1, SARAF, KDELR1, ST13,
PLEC, PLEK, FNBP1, PKDCC, ATP6V1F, STK17B, CYB5R1, SRMS, CD99, INHBB, SLC2A4RG, GOLGA4, PTMS, TRAP1, RAD23B, LDHB, CFL2, SERPINH1, RNF10, LAPTM5, COX4I1, SIX1, UQCRC2, TMEM14B, ZMAT2,
TUFM, MBNL1, SRSF5, SRSF7, SRSF6, SRSF3, SRSF2, SRF, SRL, SRM, PLAUR, LOX, TIMM17B, PIGT, MIR1-1HG, SAP18, PTOV1, TALDO1, RNF157, GUK1, ATP5MG, ARHGDIB, ARHGDIA, UCP2, HBA2,
ZNF91, AHNAK, RPL36A, SZRD1, PPP1R15A, KLF10, NDUFS1, NDUFS2, NDUFS3, NDUFS5, NDUFS7, NDUFS8, CLTB, PCOLCE, PRKAG3, NFIL3, HINT1, U2AF1, MTHFD1, FEZ2, ATP6AP1, TENT4A, NAMPT, CAPN10, COX7B,
COX7C, UBAP2, KLHL31, GNAI2, ACHE, RPS13, RPS12, RPS15, RPS19, RRAGA, MYO18A, PTPRC, EIF4A2, C5orf58, CRAT, RAB11B, MRFAP1, RDX, DHCR24, PARK7, AP2M1, AGL, MAZ, MAF, ARF1,
PRADC1, SCN4A, CLIP1, CD44, GAS6, LYSMD1, SMARCA5, ARHGAP4, ANXA11, MRPL2, MRPL9, SLPI, TMSB4XP8, PTP4A1, PTP4A2, PA2G4, POLR2E, POLR2I, POLR2J, FAM234A, SUMO2, UACA, ZIC3, CACNA1S, DEPTOR,
MIR1244-1, SCYL1, CDK6, CDK9, RPL14, RPL17, RPL19, RABEP2, SAT1, NSF, F8A2, PLEKHA7, UBXN6, ECI2, SYVN1, MYH13, PPP2R1A, NAA38, PGD, IVNS1ABP, SF3A1, SNCA, TSPO, SSNA1, C12orf57,
A2M, FAU, HNRNPA2B1, PCBP2, HEBP2, TRIR, C19orf47, LSP1, SPARCL1, MYOG, CCDC124, STK25, ATP5PB, GABARAPL3, PSME1, MTFR1L, GRHPR, TAGLN2, GMPR, S100P, GSN, PABPC4, ID2, ID1, SERBP1,
PGLYRP1, ALKBH5, MRPL37, MRPL34, SAA1, ELOB, BCKDHA, MON1A, PPM1G, PPM1B, C3, CS, AP3B2, SPAG7, NFKBIA, PPP1CB, PPP1CA, SRP9, ZYX, NUCB1, NUCB2, VPS72, ARPC3, ARPC2, IL1RN,
ARHGAP15, STARD7, DDX17, PACSIN3, COPE, H2AC21, PNPLA2, SFPQ, WBP11, SLC35A4, PMP22, HCFC1, POP7, PRG4, ZNF358, LTF, ARL8A, ANKRD13D, DUSP13B, TUBA4A, FIBP, MS4A3, ATP6V1G2, LAMTOR5, LAMTOR1,
DDX3X, STAC3, ANAPC11, RTL8C, LSM12, DYSF, RPS27A, TAF10, TAF15, NDUFV1, DYNLRB1, CCN1, ARAF, BHLHE41, CARM1, SMTNL1, SERPING1, LY6E, TSPAN7, THBS4, THBS2, DSTN, HSPA5, HSPA9, HNRNPDL,
DMAC1, SRPK3, ASB5, DMAC2, GCA, TMSB4XP4, NUTF2, DLST, VASP, SLC25A6, SLC25A5, SLC25A4, KIF5B, USP43, RPS7, VDAC3, VDAC2, VDAC1, RPL28, RPL24, RPL27, RPL26, RPL21, RPL23, RPL22,
ACSL1, SMPX, GTF2I, MUSTN1, CCNL1, SLC2A4, SLC2A3, CEACAM8, CREBBP, SF3B5, SF3B1, ADD1, FMOD, KRT81, IK, NDUFB10, GOT1, STMN1, TECR, DUSP7, DUSP3, SUMO3, ACTA2, PLN, SPCS2,
BNC2, LDB3, LDB1, LIN9, ATP5MC1, MYH8, MYH9, VGLL2, ADPRHL1, STUB1, CAPN3, PRRC2A, TBC1D3P2, C1GALT1, PIM1, FKBP5, FKBP8, TYROBP, GPX3, CAVIN4, YIPF3, LRRC75A, YPEL5, EIF4H, EIF4B,
USP2, BLCAP, STAT3, TMOD1, BTBD6, BTBD1, NFIC, CAVIN1, NFIX, VPS13A, DDI1, SPTA1, GTF2H4, STIP1, VWF, DCTN1, FGA, FGB, GOLGB1, DAAM1, HK1, DIAPH1, WDR1, WDR44, CFAP36,
SPTBN4, CASS4, ACLY, CREM, PSPC1, UBR4, GPD2, ANK1, UGGT1, NBEAL1, NBEAL2, SPTB, CREB1, VCL, UTRN, ZNF559, CCT3, LRRC57, NHERF4, DYNC1H1, UNC13D, EHD1, PDIA4, YARS1, ALB,
ENPP1, AKAP1, CLTC, IRF7, COPA, SMC3, USP48, TPP2, SPATA17, SPTBN2, WDFY3, MMRN1, CNGB1, KIF16B, CCDC181, ZSCAN12, SYTL4, PYGB, PIEZO2, UGGT2, TMC1, DAAM2, UBE2O, WNT8B, TAF1B,
SLC12A1, F5

Gene list: skeletal system
The bodily system that consists of the bones, their associated cartilages, and the joints, and supports and protects the body, produces blood cells, and stores minerals. (BRENDA Tissue and Enzyme Source Ontology, BTO_0001486)
